GO term: positive regulation of stress fiber assembly
Species: Macaca mulatta
Database: Gene Ontology annotations
Description: Any process that activates or increases the frequency, rate or extent of the assembly of a stress fiber, a bundle of microfilaments and other proteins found in fibroblasts.
Identifier: GO:0051496
Synonyms: up-regulation of stress fiber formation
Parent terms: is a positive regulation of actin filament bundle assembly; is a regulation of stress fiber assembly
Regulates: positively regulates stress fiber assembly
Aspect: biological process
Evidence codes: IBA biological aspect of ancestor; IEA electronic annotation; ISS sequence or structural similarity

Genes annotated directly (5):
- ARHGEF15 (Rho guanine nucleotide exchange factor 15): involved in, ISS
- ARHGEF10L (Rho guanine nucleotide exchange factor 10 like): involved in, IEA; IBA
- ARHGEF10 (Rho guanine nucleotide exchange factor 10): involved in, IEA; IBA
- FHOD1 (formin homology 2 domain containing 1): involved in, IBA; IEA
- PPM1E (protein phosphatase, Mg2+/Mn2+ dependent 1E): involved in, IBA; IEA

Genes annotated directly: involved in, IEA (24):
ABL1 APOA1 BAG4 CARMIL1 CCDC88A CCN2 CDC42 EPHA1 EVL FERMT2 GPR65 MYOC NF2 NRP1 PAK1 RAPGEF3 RGCC ROCK2 SERPINF2 SH3PXD2B SORBS3 TGFB3 TGFBR1 WNT4

Genes annotated directly: involved in, IBA (9):
- PPM1F (protein phosphatase, Mg2+/Mn2+ dependent 1F)
- A0A1D5Q2E8
- PFN1 (profilin 1)
- PFN2 (profilin 2)
- LIMK1 (LIM domain kinase 1)
- FHOD3 (formin homology 2 domain containing 3)
- TESK1 (testis associated actin remodelling kinase 1)
- PFN3 (profilin 3)
- LIMCH1 (LIM and calponin homology domains 1)
